# CaMK IV-mediated phosphorylation of CREB

Organism: Rattus norvegicus
Source: Reactome, Enrichment Map gene sets
Note: members projected from human orthologs

Genes (4):
Calm3, Camk4, Camkk1, Camkk2

Identifier: 10184251
